familial hemophagocytic lymphohistiocytosis 3
Rattus norvegicus, Rat Genome Database disease ontology annotations

A hemophagocytic lymphohistiocytosis that has material basis in a mutation of the UNC13D gene on chromosome 17q25.1.

Identifier: DOID:0110923
Synonyms: FHL3; HLH3; HPLH3; UNC13D-RELATED CONDITION
Parent terms: is a autosomal recessive disease; is a Familial Hemophagocytic Lymphohistiocytoses
Evidence codes: ISO sequence orthology; ISS sequence or structural similarity

Genes annotated directly (1):
- Unc13d (unc-13 homolog D): ISO from CTD; ISO from OMIM; ISO from ClinVar PMID:10459864; 1 more | susceptibility, ISO PMID:14622600
